Compounds and their targets, Probes & Drugs
Organism: Homo sapiens
Each line gives the genes, then the name.

PARP1 (inhibitor; biochemical pActivity 8.55) -> LERZEPARIB
PARP1 (inhibitor; drug target) -> senaparib
PARP1 (modulator) -> NICARAVEN
PARP10 (biochemical pActivity 4.39); PARP1 (biochemical pActivity 4.0) -> CHEMBL3416132
PARP10 (biochemical pActivity 4.54); PARP1 (biochemical pActivity 4.0) -> PD242714
PARP10 (biochemical pActivity 4.85); PARP1 (biochemical pActivity 5.25) -> PD242640
PARP10 (biochemical pActivity 5.03); PARP14 (biochemical pActivity 5.54); PARP11 (inhibitor; biochemical pActivity 7.85; cellular pActivity 7.85) -> ITK7
PARP10 (biochemical pActivity 5.44); PARP2 (biochemical pActivity 4.57); PARP15 (biochemical pActivity 4.96) -> PARP10-IN-2
PARP10 (biochemical pActivity 6.8); PARP3 (biochemical pActivity 4.1); PARP15 (cellular pActivity 6.4) -> PARP10/15-IN-1
PARP10 (biochemical pActivity 6.82); PARP15 (cellular pActivity 6.44) -> PARP10/15-IN-2
PARP11 (biochemical pActivity 5.68); PARP10 (biochemical pActivity 5.04); PARP1 (inhibitor; biochemical pActivity 6.82; cellular pActivity 6.8) -> PD-128763
PARP14 (biochemical pActivity 6.14) -> GeA-69
PARP14 (biochemical pActivity 8.0; cellular pActivity 8.11) -> RBN012811
PARP14 (biochemical pActivity 8.52) -> RBN012759
PARP14 (biochemical pActivity 8.59) -> RBN-3143
PARP14 (inhibitor; biochemical pActivity 8.52) -> RBN012759
PARP15 (inhibitor; biochemical pActivity 6.4; cellular pActivity 6.4); PARP10 (inhibitor; biochemical pActivity 6.85) -> PARP10/15-IN-3
PARP15 (inhibitor; biochemical pActivity 6.7) -> A101-(CONH2)-B322
PARP2 (biochemical pActivity 4.75); PARP1 (biochemical pActivity 5.07) -> PD040846
PARP2 (biochemical pActivity 6.14); PARP1 (biochemical pActivity 7.54) -> PARP1-IN-5
PARP2 (biochemical pActivity 6.18); PARP1 (biochemical pActivity 5.92) -> PD178510
PARP2 (biochemical pActivity 6.78); PARP1 (biochemical pActivity 7.95) -> PD007410
PARP2 (biochemical pActivity 7.7); PARP1 (biochemical pActivity 8.36) -> BYK 49187
PARP2 (biochemical pActivity 8.1); PARP1 (biochemical pActivity 7.0) -> PD180912
PARP2 (biochemical pActivity 8.52); PARP1 (biochemical pActivity 8.52; cellular pActivity 8.4) -> A-966492
PARP2 (biochemical pActivity 8.72); PARP1 (biochemical pActivity 8.49; cellular pActivity 7.16) -> mefuparib
PARP2 (biochemical pActivity 9.0); PARP1 (inhibitor; biochemical pActivity 8.3) -> venadaparib
PARP2 (biochemical pActivity 9.49); PARP1 (biochemical pActivity 8.56) -> PROTAC PARP2 degrader-1
PARP2 (cellular pActivity 5.7) -> PD216475
PARP2 (inhibitor; biochemical pActivity 4.03; cellular pActivity 5.14); PARP1 (inhibitor; biochemical pActivity 8.3; cellular pActivity 8.7) -> AZD9574
PARP2 (inhibitor; biochemical pActivity 6.9); PARP1 (inhibitor; biochemical pActivity 7.06; cellular pActivity 5.28) -> compound 10b [PMID: 26222319]
PARP2 (inhibitor; biochemical pActivity 7.59); PARP1 (inhibitor; biochemical pActivity 9.72) -> PARP1 inhibitor (S)-G9
PARP3 (biochemical pActivity 5.89); PARP1 (biochemical pActivity 5.36) -> CHEMBL3092539 
PARP3 (biochemical pActivity 7.16) -> PARP-2-IN-3
PARP3 (biochemical pActivity 7.7); PARP2 (biochemical pActivity 5.99); PARP1 (biochemical pActivity 8.0; cellular pActivity 8.0) -> PD174449
PARP3 (inhibitor; biochemical pActivity 6.05); PARP1 (inhibitor; biochemical pActivity 5.2) -> ME0328
PARP3 (inhibitor; biochemical pActivity 7.15); PARP1 (inhibitor; biochemical pActivity 7.72) -> KU-0058948
PAX2 (biochemical pActivity 5.85) -> EG1
PAX8 (cellular pActivity 5.06) -> ML144 Analog
PAX8 (cellular pActivity 5.19) -> NSC668260
